Structure: ABprppaapaa
Species: Caenorhabditis elegans
Database: WormBase anatomy annotations
Description: embryonic cell
Identifier: WBbt:0005941
Parent terms: is a apoptotic cell; is a embryonic cell

Genes expressed here (4):
- egl-18 (Putative transcription factor egl-18): WBPaper00004833
- elt-6 (Transcription factor elt-6): WBPaper00004833
- hcp-3 (Histone H3-like centromeric protein hcp-3): uncertain, WBPaper00005281
- ten-1 (EGF-like domain-containing protein;Teneurin-1;Tox-GHH domain-containing protein): WBPaper00025239
